cell size: decreased (part 1 of 2)
Candida albicans SC5314, Candida Genome Database phenotype annotations

The size of the cell.

Genes whose perturbation gives this phenotype (415):
- CAALFM_C701130CA: null, heterozygous diploid, large-scale survey PMID:28040776
- SPT6: null, heterozygous diploid, large-scale survey PMID:28040776
- TIF3: null, heterozygous diploid, large-scale survey PMID:28040776
- PBS2: null, homozygous diploid, classical genetics PMID:30921326
- CEF1: null, heterozygous diploid, large-scale survey PMID:28040776
- C6_03510C_A: null, heterozygous diploid, large-scale survey PMID:28040776
- CAALFM_C603910CA (U2 snRNP complex subunit): null, heterozygous diploid, large-scale survey PMID:28040776
- CAALFM_CR00570WA: null, heterozygous diploid, large-scale survey PMID:28040776
- C2_00130W_A: null, heterozygous diploid, large-scale survey PMID:28040776
- CAALFM_CR09060WA: null, heterozygous diploid, large-scale survey PMID:28040776
- MIG2: null, homozygous diploid, classical genetics PMID:30921326
- FAD2 (Fad2p): null, heterozygous diploid, large-scale survey PMID:28040776
- CAALFM_C114030WA: null, heterozygous diploid, large-scale survey PMID:28040776
- CAALFM_C207010WA: null, heterozygous diploid, large-scale survey PMID:28040776
- YPD1: null, heterozygous diploid, large-scale survey PMID:28040776
- LCB2: null, heterozygous diploid, large-scale survey PMID:28040776
- COI1 (Coi1p): null, heterozygous diploid, large-scale survey PMID:28040776
- CAALFM_C400050WA: null, heterozygous diploid, large-scale survey PMID:28040776
- CAALFM_C210160WA: null, heterozygous diploid, large-scale survey PMID:28040776
- SKN7: null, heterozygous diploid, large-scale survey PMID:28040776
- TCB3: null, heterozygous diploid, large-scale survey PMID:28040776
- CAALFM_C110310WA: null, heterozygous diploid, large-scale survey PMID:28040776
- NRG1: null, homozygous diploid, classical genetics PMID:30921326
- NGG1: null, heterozygous diploid, large-scale survey PMID:28040776
- CAF16: null, heterozygous diploid, large-scale survey PMID:28040776
- GIS2: null, homozygous diploid, classical genetics PMID:30921326
- CAALFM_C112180CA: null, heterozygous diploid, large-scale survey PMID:28040776
- LIP10 (Lip10p): null, heterozygous diploid, large-scale survey PMID:28040776
- RPB8 (DNA-directed RNA polymerase core subunit): null, heterozygous diploid, large-scale survey PMID:28040776
- CAALFM_C208580WA: null, heterozygous diploid, large-scale survey PMID:28040776
- CAALFM_C201060CA: null, heterozygous diploid, large-scale survey PMID:28040776
- CWH43: null, heterozygous diploid, large-scale survey PMID:28040776
- SPT5: null, heterozygous diploid, large-scale survey PMID:28040776
- PES1: null, heterozygous diploid, large-scale survey PMID:28040776
- CAALFM_CR02670CA: null, heterozygous diploid, large-scale survey PMID:28040776
- STI1: null, heterozygous diploid, large-scale survey PMID:28040776
- CAALFM_C113770CA: null, heterozygous diploid, large-scale survey PMID:28040776
- CAALFM_C403000CA (uncharacterized protein): null, heterozygous diploid, large-scale survey PMID:28040776
- HNM1: null, heterozygous diploid, large-scale survey PMID:28040776
- CAALFM_C303410CA: null, heterozygous diploid, large-scale survey PMID:28040776
- RPS5: null, heterozygous diploid, large-scale survey PMID:28040776
- SER2: null, heterozygous diploid, large-scale survey PMID:28040776
- CAALFM_C702140WA: null, heterozygous diploid, large-scale survey PMID:28040776
- CAALFM_C501890WA: null, heterozygous diploid, large-scale survey PMID:28040776
- MDM34: null, heterozygous diploid, large-scale survey PMID:28040776
- CDC73: null, heterozygous diploid, large-scale survey PMID:28040776
- CAALFM_C703270WA: null, heterozygous diploid, large-scale survey PMID:28040776
- RFC2: null, heterozygous diploid, large-scale survey PMID:28040776
- BRG1: null, heterozygous diploid, large-scale survey PMID:28040776
- YMX6 (Ymx6p): null, heterozygous diploid, large-scale survey PMID:28040776
- CAALFM_C109310CA: null, heterozygous diploid, large-scale survey PMID:28040776
- CAALFM_C109710CA: null, heterozygous diploid, large-scale survey PMID:28040776
- RRS1: null, heterozygous diploid, large-scale survey PMID:28040776
- MDN1: null, heterozygous diploid, large-scale survey PMID:28040776
- ALK6: null, heterozygous diploid, large-scale survey PMID:28040776
- ISU1: null, heterozygous diploid, large-scale survey PMID:28040776
- CAALFM_C700490CA: null, heterozygous diploid, large-scale survey PMID:28040776
- HLJ1: null, heterozygous diploid, large-scale survey PMID:28040776
- ABD1: null, heterozygous diploid, large-scale survey PMID:28040776
- CAP1: null, heterozygous diploid, large-scale survey PMID:28040776
- BUD20: null, heterozygous diploid, large-scale survey PMID:28040776
- EFG1: null, homozygous diploid, classical genetics PMID:30921326
- TEN1 (Ten1p): null, heterozygous diploid, large-scale survey PMID:28040776
- CAALFM_C301420CA: null, heterozygous diploid, large-scale survey PMID:28040776
- CAALFM_C503840WA (thiamine diphosphokinase): null, heterozygous diploid, large-scale survey PMID:28040776
- STT4: null, heterozygous diploid, large-scale survey PMID:28040776
- BIO32: null, heterozygous diploid, large-scale survey PMID:28040776
- PLC1: null, heterozygous diploid, large-scale survey PMID:28040776
- CAALFM_C200350WA: null, heterozygous diploid, large-scale survey PMID:28040776
- ARF3: null, heterozygous diploid, large-scale survey PMID:28040776
- RTA4 (Rta4p): null, heterozygous diploid, large-scale survey PMID:28040776
- CAALFM_CR04390CA (uncharacterized protein): null, heterozygous diploid, large-scale survey PMID:28040776
- CAALFM_C201070WA: null, heterozygous diploid, large-scale survey PMID:28040776
- DNF3: null, heterozygous diploid, large-scale survey PMID:28040776
- CAALFM_C103120WA: null, heterozygous diploid, large-scale survey PMID:28040776
- CAALFM_C200060CA: null, heterozygous diploid, large-scale survey PMID:28040776
- NRM1 (Nrm1p): null, homozygous diploid, classical genetics PMID:22463761; null, homozygous diploid, classical genetics PMID:30921326; null, heterozygous diploid, large-scale survey PMID:28040776
- CAALFM_C307280CA: null, heterozygous diploid, large-scale survey PMID:28040776
- DAP1: null, heterozygous diploid, large-scale survey PMID:28040776
- CAALFM_CR10380CA: null, heterozygous diploid, large-scale survey PMID:28040776
- CAALFM_C208420WA: null, heterozygous diploid, large-scale survey PMID:28040776
- DBP2: null, heterozygous diploid, large-scale survey PMID:28040776
- CAALFM_C111430WA: null, heterozygous diploid, large-scale survey PMID:28040776
- YPT7: null, heterozygous diploid, large-scale survey PMID:28040776
- CAALFM_C209810CA: null, heterozygous diploid, large-scale survey PMID:28040776
- SPE1: null, heterozygous diploid, large-scale survey PMID:28040776
- TOM22: null, heterozygous diploid, large-scale survey PMID:28040776
- CAALFM_CR04280CA: null, heterozygous diploid, large-scale survey PMID:28040776
- CAALFM_CR01170WA (putative ubiquitin-protein ligase): null, heterozygous diploid, large-scale survey PMID:28040776
- CAALFM_C703240WA: null, heterozygous diploid, large-scale survey PMID:28040776
- VMA4: null, heterozygous diploid, large-scale survey PMID:28040776
- SAS10: null, heterozygous diploid, large-scale survey PMID:28040776
- CAALFM_C604100WA: null, heterozygous diploid, large-scale survey PMID:28040776
- CAALFM_C703880CA: null, heterozygous diploid, large-scale survey PMID:28040776
- CAALFM_C303150WA: null, heterozygous diploid, large-scale survey PMID:28040776
- RPL13: null, heterozygous diploid, large-scale survey PMID:28040776
- HIS5: null, heterozygous diploid, large-scale survey PMID:28040776
- CAALFM_C209560CA: null, heterozygous diploid, large-scale survey PMID:28040776
- PRP18: null, heterozygous diploid, large-scale survey PMID:28040776
- SDH12: null, heterozygous diploid, large-scale survey PMID:28040776
- DUR3: null, heterozygous diploid, large-scale survey PMID:28040776
- CAALFM_CR08640CA: null, heterozygous diploid, large-scale survey PMID:28040776
- CAALFM_C300990CA: null, heterozygous diploid, large-scale survey PMID:28040776
- CYS4: null, heterozygous diploid, large-scale survey PMID:28040776
- CAALFM_C206520CA: null, heterozygous diploid, large-scale survey PMID:28040776
- CAALFM_C302660WA: null, heterozygous diploid, large-scale survey PMID:28040776
- TRP2: null, heterozygous diploid, large-scale survey PMID:28040776
- CYR1: null, homozygous diploid, classical genetics PMID:30921326
- ATG12: null, heterozygous diploid, large-scale survey PMID:28040776
- NOG1: null, heterozygous diploid, large-scale survey PMID:28040776
- CAALFM_C306970WA: null, heterozygous diploid, large-scale survey PMID:28040776
- SWE1: null, homozygous diploid, classical genetics, cells are small, rounded, and sometimes binucleate PMID:14769857; null, homozygous diploid, classical genetics PMID:30921326
- CAALFM_C504530WA (mitochondrial 37S ribosomal protein mS42): null, heterozygous diploid, large-scale survey PMID:28040776
- CAALFM_C202110CA: null, heterozygous diploid, large-scale survey PMID:28040776
- PGA38: null, heterozygous diploid, large-scale survey PMID:28040776
- CPH2: null, homozygous diploid, classical genetics PMID:30921326
- CAALFM_C110350CA: null, heterozygous diploid, large-scale survey PMID:28040776
- CAALFM_C112680WA: null, heterozygous diploid, large-scale survey PMID:28040776
- AEP3: null, heterozygous diploid, large-scale survey PMID:28040776
- THR1: null, heterozygous diploid, large-scale survey PMID:28040776
- FET99: null, heterozygous diploid, large-scale survey PMID:28040776
- CKB2: null, homozygous diploid, classical genetics PMID:30921326
- RCT1: null, heterozygous diploid, large-scale survey PMID:28040776
- HOG1: null, homozygous diploid, classical genetics PMID:30921326
- MTS1: null, heterozygous diploid, large-scale survey PMID:28040776
- TRY5 (Try5p): null, heterozygous diploid, large-scale survey PMID:28040776
- SOK1: null, homozygous diploid, classical genetics PMID:30921326
- CAALFM_C110340WA: null, heterozygous diploid, large-scale survey PMID:28040776
- GRR1: null, heterozygous diploid, large-scale survey PMID:28040776
- CAT8: null, heterozygous diploid, large-scale survey PMID:28040776
- CAALFM_C110080WA: null, heterozygous diploid, large-scale survey PMID:28040776
- JLP21: null, heterozygous diploid, large-scale survey PMID:28040776
- MIA40: null, heterozygous diploid, large-scale survey PMID:28040776
- HIR2: null, heterozygous diploid, large-scale survey PMID:28040776
- CAALFM_CR04860CA: null, heterozygous diploid, large-scale survey PMID:28040776
- HAP43: null, homozygous diploid, classical genetics PMID:30921326
- ISY1 (Isy1p): null, heterozygous diploid, large-scale survey PMID:28040776
- CAALFM_C603040CA: null, heterozygous diploid, large-scale survey PMID:28040776
- NTH1: null, heterozygous diploid, large-scale survey PMID:28040776
- MEP1: null, heterozygous diploid, large-scale survey PMID:28040776
- YHM1: null, heterozygous diploid, large-scale survey PMID:28040776
- CAALFM_C402520CA: null, heterozygous diploid, large-scale survey PMID:28040776
- CAALFM_C210170CA: null, heterozygous diploid, large-scale survey PMID:28040776
- ASR2: null, heterozygous diploid, large-scale survey PMID:28040776
- CAALFM_C104560WA (ubiquitin-protein ligase): null, heterozygous diploid, large-scale survey PMID:28040776
- CAALFM_C403190WA: null, heterozygous diploid, large-scale survey PMID:28040776
- CAALFM_C402420CA: null, heterozygous diploid, large-scale survey PMID:28040776
- ASE1: null, heterozygous diploid, large-scale survey PMID:28040776
- ATC1: null, heterozygous diploid, large-scale survey PMID:28040776
- CAALFM_C209110CA: null, heterozygous diploid, large-scale survey PMID:28040776
- EAF6: null, heterozygous diploid, large-scale survey PMID:28040776
- HAP41: null, heterozygous diploid, large-scale survey PMID:28040776
- CAALFM_CR05840WA: null, heterozygous diploid, large-scale survey PMID:28040776
- CAALFM_C404270WA: null, heterozygous diploid, large-scale survey PMID:28040776
- CAALFM_CR06230WA: null, heterozygous diploid, large-scale survey PMID:28040776
- CAALFM_C403320WA: null, heterozygous diploid, large-scale survey PMID:28040776
- GCR3: null, heterozygous diploid, large-scale survey PMID:28040776
- AUT4: null, heterozygous diploid, large-scale survey PMID:28040776
- CAALFM_CR07310WA: null, heterozygous diploid, large-scale survey PMID:28040776
- CAALFM_C500580WA: null, heterozygous diploid, large-scale survey PMID:28040776
- AHR1 (Zn(II)2Cys6 transcription factor AHR1): null, heterozygous diploid, large-scale survey PMID:28040776; null, homozygous diploid, classical genetics PMID:30921326
- CAALFM_C300730WA: null, heterozygous diploid, large-scale survey PMID:28040776
- CAALFM_C207530CA (serine/threonine protein kinase): null, heterozygous diploid, large-scale survey PMID:28040776
- CAALFM_C207250CA: null, heterozygous diploid, large-scale survey PMID:28040776
- FGR42 (Fgr42p): null, heterozygous diploid, large-scale survey PMID:28040776
- CAALFM_C112740WA: null, heterozygous diploid, large-scale survey PMID:28040776
- CAALFM_C504390CA: null, heterozygous diploid, large-scale survey PMID:28040776
- CAALFM_CR07250CA: null, heterozygous diploid, large-scale survey PMID:28040776
- UTP15: null, heterozygous diploid, large-scale survey PMID:28040776
- SIT4: null, heterozygous diploid, large-scale survey PMID:28040776
- SUS1: null, heterozygous diploid, large-scale survey PMID:28040776
- SST2: null, homozygous diploid, classical genetics PMID:30921326
- CAALFM_C604470CA: null, heterozygous diploid, large-scale survey PMID:28040776
- TIP120: null, heterozygous diploid, large-scale survey PMID:28040776
- CAALFM_C307430WA: null, heterozygous diploid, large-scale survey PMID:28040776
- CAALFM_C503300CA: null, heterozygous diploid, large-scale survey PMID:28040776
- SSY5: null, heterozygous diploid, large-scale survey PMID:28040776
- CAALFM_C702560WA: null, heterozygous diploid, large-scale survey PMID:28040776
- PEX4: null, heterozygous diploid, large-scale survey PMID:28040776
- C3_01270W_A: null, heterozygous diploid, large-scale survey PMID:28040776
- CCE1: null, heterozygous diploid, large-scale survey PMID:28040776
- C2_10040W_A: null, heterozygous diploid, large-scale survey PMID:28040776
- RIA1: null, heterozygous diploid, large-scale survey PMID:28040776
- MEP2: null, heterozygous diploid, large-scale survey PMID:28040776
- SSN6: null, homozygous diploid, classical genetics PMID:30921326
- CAALFM_CR00830WA: null, heterozygous diploid, large-scale survey PMID:28040776
- CAALFM_CR03300CA: null, heterozygous diploid, large-scale survey PMID:28040776
- TCC1: null, heterozygous diploid, large-scale survey PMID:28040776
- SPT8: null, homozygous diploid, classical genetics PMID:30921326
- SUB2: null, heterozygous diploid, large-scale survey PMID:28040776
- CAALFM_C300530CA: null, heterozygous diploid, large-scale survey PMID:28040776
- HGT4: null, heterozygous diploid, large-scale survey PMID:28040776
- HOS1: null, heterozygous diploid, large-scale survey PMID:28040776
- AFT2: null, heterozygous diploid, large-scale survey PMID:28040776
- SCT2: null, heterozygous diploid, large-scale survey PMID:28040776
- CAALFM_C703040WA: null, heterozygous diploid, large-scale survey PMID:28040776
- CBF1: null, homozygous diploid, classical genetics PMID:30921326
- PTK2 (protein kinase): null, heterozygous diploid, large-scale survey PMID:28040776
- CAALFM_CR06040WA: null, homozygous diploid, classical genetics PMID:30921326
- CAALFM_C201870CA: null, homozygous diploid, classical genetics PMID:30921326
- PPR13: null, heterozygous diploid, large-scale survey PMID:28040776
- CTM1: null, heterozygous diploid, large-scale survey PMID:28040776
- CMP1: null, heterozygous diploid, large-scale survey PMID:28040776
- NUP84: null, heterozygous diploid, large-scale survey PMID:28040776
- CAALFM_C306490WA: null, heterozygous diploid, large-scale survey PMID:28040776
- CAALFM_C205750WA: null, heterozygous diploid, large-scale survey PMID:28040776
- SOD2 (superoxide dismutase): null, heterozygous diploid, large-scale survey PMID:28040776
